Organism: Homo sapiens
Source: miEAA, miRWalk GO mature

microRNAs (48):
hsa-miR-423-3p hsa-miR-15a-5p hsa-miR-20a-5p hsa-miR-125a-5p hsa-miR-335-5p hsa-miR-96-5p hsa-miR-324-5p hsa-miR-26b-5p hsa-miR-1914-5p hsa-miR-320a-3p hsa-miR-92a-3p hsa-miR-199a-5p hsa-miR-200c-3p hsa-miR-191-5p hsa-miR-324-3p hsa-miR-192-5p hsa-miR-155-5p hsa-miR-92b-3p hsa-miR-615-3p hsa-miR-16-5p hsa-miR-877-3p hsa-miR-214-3p hsa-miR-1-3p hsa-miR-221-3p hsa-miR-744-5p
hsa-miR-124-3p hsa-miR-10b-5p hsa-miR-331-3p hsa-miR-484 hsa-miR-98-5p hsa-miR-21-5p hsa-miR-149-5p hsa-miR-30a-5p hsa-miR-425-3p hsa-miR-10a-5p hsa-miR-222-3p hsa-miR-185-5p hsa-let-7b-5p hsa-miR-193b-3p hsa-miR-186-5p hsa-miR-31-5p hsa-miR-215-5p hsa-miR-23a-3p hsa-miR-23b-3p hsa-miR-1307-3p hsa-miR-378a-3p hsa-miR-196a-5p hsa-miR-7-5p

microRNA set: GO0048365 rac gtpase binding
